Gene set: purkinje cell degeneration
Species: Mus musculus (genes given as human orthologs)
Database: Harmonizome dataset MPO Gene-Phenotype Associations
Description: a retrogressive impairment of function or destruction of the large neurons located at the interface of the molecular and internal granule layers of the cerebellar cortex (Mammalian Phenotype Ontology, MP_0000876)
Link: http://www.informatics.jax.org/searches/Phat.cgi?id=MP:0000876
Set type: phenotype
Association: gene-phenotype associations from phenotyping studies of knockout mice
Measurement: association by various assays depending on phenotype

Genes (49):
AARS1, ABCD2, AFF1, AGA, AGTPBP1, AIFM1, ANK1, ANK3, ARCN1, ARSA, ATM, CACNA1A, CACNA2D2, CERS1, CHP1, CLCN7, EDARADD, EEF1A2, EPM2A, GJC2, GLB1, GRID2, HERC1, HEXB, HSD17B4,
IDUA, INPP4A, IREB2, KL, NAGLU, NDUFS4, NPC1, NPC2, PPT1, PRNP, PSAP, QKI, RELN, RORA, SCN8A, SIL1, SLC9A1, SMPD1, SPTBN2, STUB1, TPP1, UBE4B, USP14, VIM
